GPD1 (Saccharomyces cerevisiae): relations recorded in curated interaction databases

GPD1 interacts with CCR4 (BioGRID) [PMID 29158339]; NAB2 (BioGRID) [PMID 19840948]; PEX7 (IntAct/BioGRID) [PMID 18719252]; RAD1 (IntAct/BioGRID) [PMID 11805837]; RPN1 (BioGRID) [PMID 18757749]; SSH1 (IntAct) [PMID 16554755]; WBP1 (IntAct) [PMID 16554755].